Disease: Polycystic liver disease
Species: Homo sapiens
Database: DisGeNET, curated associations
UMLS: C0158683
Class: Disease or Syndrome

Associated genes (5):
- PRKCSH (PRKCSH beta subunit of glucosidase II): score 0.70; CTD, ORPHANET; 3 papers
- SEC63 (SEC63 protein translocation regulator): score 0.70; CTD, ORPHANET; 2 papers
- LRP5 (LDL receptor related protein 5): score 0.40; ORPHANET; 1 papers
- ALG8 (ALG8 alpha-1,3-glucosyltransferase): score 0.31; GENOMICS_ENGLAND; 1 papers
- ALG9 (ALG9 alpha-1,2-mannosyltransferase): score 0.30; GENOMICS_ENGLAND; 1 papers
